response to rapamycin (GO:1901355)
Mus musculus, miEAA, GO Annotations indirect mature

microRNAs (6):
mmu-miR-24-3p, mmu-miR-3108-5p, mmu-miR-324-3p, mmu-miR-329-3p, mmu-miR-362-3p, mmu-miR-377-3p
